# body morphogenesis

Organism: Drosophila melanogaster
Source: Gene Ontology annotations
Aspect: biological process
Evidence codes: IMP mutant phenotype; ISS sequence or structural similarity

The process in which the anatomical structures of the soma are generated and organized.

Genes annotated directly (1):
- TwdlD (TweedleD): involved in, IMP PMID:17075064

Genes annotated directly: involved in, ISS (20):
- TwdlY (TweedleY)
- TwdlQ (TweedleQ)
- TwdlK (TweedleK)
- TwdlL (TweedleL)
- TwdlX (TweedleX)
- TwdlM (TweedleM)
- TwdlR (TweedleR)
- Twdlalpha (Tweedlealpha)
- Twdlbeta (Tweedlebeta)
- TwdlZ (TweedleZ)
- TwdlP (TweedleP)
- TwdlB (TweedleB)
- TwdlG (TweedleG)
- TwdlJ (TweedleJ)
- Tb (Tubby)
- TwdlW (TweedleW)
- TwdlN (TweedleN)
- TwdlO (TweedleO)
- TwdlT (TweedleT)
- TwdlS (TweedleS)

Further genes annotated to more specific terms (6):
- hth (homothorax)
- lab (labial)
- Dfd (Deformed)
- Ndg (Nidogen)
- alpha-Cat (alpha Catenin)
- dpp (decapentaplegic)

Identifier: GO:0010171
Parent terms: is a anatomical structure morphogenesis
Child terms with annotated genes: embryonic body morphogenesis (1); head morphogenesis (5)
